Organism: Homo sapiens
Source: PanglaoDB
Organ: Kidney
Germ layer: Mesoderm

Canonical markers (44):
- HEY2 (hes related family bHLH transcription factor with YRPW motif 2)
- ARID5A (AT-rich interaction domain 5A)
- ENC1 (ectodermal-neural cortex 1)
- CDKN1C (cyclin dependent kinase inhibitor 1C)
- CXCL1 (C-X-C motif chemokine ligand 1)
- IGF1 (insulin like growth factor 1)
- ARC (activity regulated cytoskeleton associated protein)
- FGA (fibrinogen alpha chain)
- CLDN10 (claudin 10)
- SMARCD3 (SWI/SNF related BAF chromatin remodeling complex subunit D3)
- KCNT1 (potassium sodium-activated channel subfamily T member 1)
- CLCNKA (chloride voltage-gated channel Ka)
- SH3RF2 (SH3 domain containing ring finger 2)
- PPP1R1B (protein phosphatase 1 regulatory inhibitor subunit 1B)
- ADAMTS5 (ADAM metallopeptidase with thrombospondin type 1 motif 5)
- LIPG (lipase G, endothelial type)
- TNNI1 (troponin I1, slow skeletal type)
- PARVB (parvin beta)
- GEM (GTP binding protein overexpressed in skeletal muscle)
- CALCRL (calcitonin receptor like receptor)
- CLDN16 (claudin 16)
- PLA2G7 (phospholipase A2 group VII)
- SLC14A2 (solute carrier family 14 member 2)
- PCSK9 (proprotein convertase subtilisin/kexin type 9)
- NRGN (neurogranin)
- IRX2 (iroquois homeobox 2)
- NEK6 (NIMA related kinase 6)
- THBS1 (thrombospondin 1)
- AQP1 (aquaporin 1 (Colton blood group))
- CD40 (CD40 molecule)
- COX4I2 (cytochrome c oxidase subunit 4I2)
- NKAIN4 (sodium/potassium transporting ATPase interacting 4)
- SLC12A1 (solute carrier family 12 member 1)
- RGS5 (regulator of G protein signaling 5)
- UMOD (uromodulin)
- FABP4 (fatty acid binding protein 4)
- CLDN19 (claudin 19)
- RNF182 (ring finger protein 182)
- LRRC66 (leucine rich repeat containing 66)
- PTGS2 (prostaglandin-endoperoxide synthase 2)
- DEFB1 (defensin beta 1)
- CYP4B1 (cytochrome P450 family 4 subfamily B member 1)
- DRAM1 (DNA damage regulated autophagy modulator 1)
- SPSB1 (splA/ryanodine receptor domain and SOCS box containing 1)

Other markers (9):
ARVCF, CDH6, CLDN8, DACH1, DKK1, LCN2, SLC11A2, SLC12A3, TRPM7

Cell type: Loop of Henle cells
